MBTPS2
Homo sapiens, miEAA, miRTarBase mature

microRNAs (8):
- hsa-miR-205-3p
- hsa-miR-519d-5p
- hsa-miR-515-5p
- hsa-miR-5695
- hsa-miR-1226-3p
- hsa-miR-6796-3p
- hsa-miR-1256
- hsa-miR-519e-5p
